Organism: Canis lupus familiaris
Source: Gene Ontology annotations
Aspect: molecular function
Evidence codes: IBA biological aspect of ancestor

Genes annotated directly (1):
- ENPP1 (ectonucleotide pyrophosphatase/phosphodiesterase 1): enables, IBA

GO term: cyclic-GMP-AMP hydrolase activity
Catalysis of the reaction: cyclic GMP-AMP + 2 H2O = AMP + GMP.
Identifier: GO:0106177
Parent terms: is a hydrolase activity, acting on acid anhydrides, in phosphorus-containing anhydrides
